Organism: Homo sapiens
Source: ChEA3 tissue library, muscle
Content: genes co-expressed with the factor in samples of this tissue

Co-expressed genes (300):
PRR27, SNTN, RP11-566K19.12, BEND2, ASZ1, LGSN, HRH4, TMPRSS12, GLRA3, DMBT1L1, SLC12A1, RP11-290L7.5, TTC16, SLC36A3, IAPP, CLNK, CYP2B7P, RP11-483G21.3, POU5F1B, TDRD12, DOCK8-AS1, CNGB1, IRGM, CIMIP5, CTRC,
EPS15P1, RNF222, CTB-134H23.3, PLEKHS1, RP11-402K9.1, TBC1D27P, PDCD6IPP2, RP11-77H9.1, LRRD1, SEC14L6, AQP6, KCNG4, FCRL2, ARL11, MRPS17P1, ANKRD62, GYG2P1, FUT9, TMPRSS11B, POTEH, LINC03042, RP11-15G8.1, OR7E94P, CDC20B, GTF2IP7,
SPMIP5, CTC-539A10.7, TMPRSS11BNL, HOATZ, ACTG1P9, BCORP1, NOX5, RIPPLY3, CFAP74, SEC14L4, LINC02898, RP11-586D19.1, ZNF321P, CFAP221, ADH4, RP11-574M7.1, NEK5, BNIP3P28, SYCP1, FRRS1L, HTN3, G6PC1, HSP90AB7P, TTYH1, POLN,
HTRA4, ERICH3, MORN3, AP005901.1, RP5-1000K24.2, GLIPR1L2, OR4A14P, NPFFR1, CYP4F8, PRR19, ACBD7, CFAP107, DNAH9, SDR42E1, ACOXL, BNIPL, XKR9, RP11-820K3.3, EYS, KLRK1, STRC, SLC28A2, SWSAP1, KIR3DX1, SCART1,
PRAM1, PRLHR, ASMT, ZBTB8B, TTC6, UGT1A1, NWD1, SLC9A4, NANOG, RP11-47I22.4, AC073065.3, ITK, GUSBP5, AP002962.1, TSLIG3C, EPPIN, KIF6, SLCO1A2, ZNF713, SHC4, HERC2P8, SACK1F, SPP2, HERC2P5, VWA5B1,
ILDR1, SIGLEC10, CCR4, LCN15, MAP3K15, RP5-1063M23.3, KCNV1, AC019109.1, RP11-153M7.3, LRRC74B, RP11-526A4.1, ANKRD30B, RP11-153I24.5, ZKSCAN3, SPC25, CRYBB2P1, LDHAL6CP, HTR3B, TERB1, GRAMD4P3, RP11-749H20.3, ZNF665, ZNF829, DNAAF6, SPATA21,
AC016712.1, DDX25, RP11-52B19.10, ZNF826P, HAMP, MEIOC, GSG1, NME7, LY9, CRX, PPP5D1P, VSX1, NLRP12, CA5A, DNAH7, SEPTIN14, CFAP20DC, WHAMMP3, FAM221A, STMND1, ANKRD36BP2, AC073333.1, GPR82, ZNF169, C4orf36,
MYO3B, DISP2, HTN1, TSPAN10, ZNF675, AP1S3, SPIRE2, TCAF2, ZNF66, C2orf81, HSD17B2, CFAP97D1, STK31, BCL2L15, BORCS8, HERC2P4, CATSPERB, PLPP2, SPN, SLC44A3-AS1, MGAT4C, PCDHA4, SLFN12L, GNRHR2, CD28,
ARHGAP15, MACROD2, RP11-111M22.2, TOGARAM2, SLC4A8, EFCAB6, SLC25A53, KCNJ14, KLRD1, FBXO27, ZNF429, ZDHHC15, CDKL5, DRAXIN, TCTN1, HINFP, ZNF670-ZNF695, HYKK, MCF2L2, UGT8, KCNJ15, PARP15, SPATA6L, AL136097.1, ANKS4B,
TBC1D30, STARD8, XRCC2, ASB3, SCLY, TMEM105, CCDC30, SSTR2, ZNF347, CFAP92, CFAP54, RP11-286N22.8, AP006285.1, AP006285.2, ADAM3A, AMER3, NAALADL2, XKR4, ODF2L, POTEI, MACC1, WDPCP, ZSCAN30, UQCRHL, TMEM212,
CCDC122, HELB, ZNF208, CFAP69, ORC4, MORC4, SMIM31, ZNF492, FTO, LRRC57, C12orf76, IZUMO1, GS1-54N10.1, CAPS, GNG4, CYSLTR1, SERPINB10, ZC3H11D, GSTO2, KPNA5, ZNF519, ZNF430, SULT1B1, ATP9B, FAM106A,
IQANK1, TCEANC, KCNMB1, METTL21A, RP11-331G2.6, FSIP2, CCDC125, KYNU, DGKB, ZFP42, CCDC62, ASTN2, TBC1D8B, CD300LD, ZNF493, MEFV, ZNF506, MIPOL1, FRK, RILPL2, TMEM45A, FAM241A, BLOC1S6, COL28A1, ZNF549

Transcription factor: ZNF99 (zinc finger protein 99)
